GOCC_U12_TYPE_PRECATALYTIC_SPLICEOSOME
Mus musculus, MSigDB 2026.2.Mm, GO cellular component

U12-type precatalytic spliceosome

Exact source: GO:0071016

Members (35):
Cenatac, Ddx23, Eftud2, Pdcd7, Phf5a, Prpf3, Prpf31, Prpf4, Prpf4b, Prpf6, Prpf8, Sart1, Scnm1, Sf3b1, Sf3b2, Sf3b3, Sf3b4, Sf3b5, Sf3b6, Snrnp200, Snrnp25, Snrnp35, Snrnp40, Snrnp48, Snrpb,
Snrpd1, Snrpd2, Snrpd3, Snrpe, Snrpf, Snrpg, Snu13, Txnl4b, Usp39, Zmat5
